Organism: Rattus norvegicus
Source: Alliance of Genome Resources disease annotations
Evidence codes: IEA electronic annotation

Associated genes (1):
- Prkdc (protein kinase, DNA-activated, catalytic subunit): implicated via orthology, IEA based on PRKDC (Hsa)

Disease: immunodeficiency 26
A severe combined immunodeficiency characterized by virtually absent peripheral B and T cells but normal numbers of NK cells, complete block in B-cell differentiation, and a defect in slow repair of DNA double-strand breaks in fibroblasts, that has material basis in homozygous or compound heterozygous mutation in the PRKDC gene on chromosome 8q11.21.
Identifier: DOID:0111961
Synonyms: IMD26; immunodeficiency 26 with or without neurologic abnormalities; PRKDC-related condition; SCID due to DNA-PKcs deficiency; severe combined immunodeficiency due to DNA-PKcs deficiency
Parent terms: is a autosomal recessive disease; is a severe combined immunodeficiency; is a Neurologic Manifestations
